Organism: Homo sapiens
Source: ChEA3 tissue library, other lower GI
Content: genes co-expressed with the factor in samples of this tissue

Co-expressed genes (300):
CETN2, ATP5IF1, SRP14, COA8, BSCL2, COX17, HSBP1, NDUFA3, NDUFC1, MORN2, NDUFC2-KCTD14, TBCA, TMA7, MNS1, PET100, UQCR10, EMC4, ASCC1, MRPL57, EMX2, TPPP3, PSENEN, SYF2, CIRSR, NDUFS5,
ATP5MF, MYL6B, COX7C, SPACA9, SEM1, BLOC1S1, FMC1, NDUFV3, PHYHD1, MRPL1, RPA3, IFT22, SRRM1, SPA17, POLR2I, FAM229B, NDUFA2, TMEM258, RBM8A, LRRC23, DPY30, DLX5, ATP5MG, CBX3, DNALI1,
GTF3C6, UQCRQ, ACYP1, NDUFA7, GTF2H5, H2AJ, DPM3, TXNDC17, DHRS7B, STRA13, MIEN1, C20orf96, PSMG3, FKBP2, COX7A2, POLR2J, C11orf98, PFDN6, ATP5ME, CCDC174, HMGB3, GNG5, H3-3A, NAA38, SNU13,
CCDC34, UQCC5, C19orf53, BUD23, COX6B1, PCBD1, UPF3A, SNRPD3, BOLA2B, WFDC2, DPCD, FAM133B, MRPS17, SPOUT1, TIMM17B, ID3, RBM34, CHMP2A, SERF2, KIF9, RUVBL2, COX16, NSRP1, SPAG8, ROMO1,
IFT27, WDR54, NDUFA13, NDUFS8, ENY2, TIMM8B, TMA16, MGMT, TECR, TUBB4B, ZCRB1, SMIM22, MSX1, MRPL48, KRTCAP2, TRAPPC6A, PTRHD1, OST4, NUDC, ZNHIT1, DYNLT2B, SVIP, SAP18, MRPS21, SPATA33,
STYXL1, NSA2, MRPS15, COX14, CIB1, ATP5MK, COMMD4, UBL5, HSPBP1, NMRAL1, SPATS2, MRPL55, RAD9A, HINT1, KIF27, RNF8, ELOB, UFC1, TMSB10, UQCR11, EIF2S2, KIF22, GMNN, MRPL52, MEAF6,
TRMT112, SPCS1, B9D2, MRPL53, MPHOSPH6, SNRPB2, RPL36AL, ATP5PF, COA3, SNRNP27, CFAP68, HMOX2, LAMTOR2, CIAO2B, MAPK9, FSAF1, TSLIG1, MIF, CFAP119, RPL38, NDUFB11, CAPSL, COA5, PUM3, LSM7,
ANAPC15, PHPT1, SNRPG, HOATZ, CIMAP3, SSR4, NSDHL, DCXR, TOMM7, ATP6V1G1, INO80B, DYNLL1, COPE, ATP5MJ, SURF6, TSTD1, SNRPD1, B9D1, CRIP2, CWF19L2, TMCO1, PFDN1, SELENOH, SNRPF, ATP5F1E,
OCIAD2, POLR2L, PDAP1, MED31, RPP21, NPDC1, MRPL20, ERP29, TMSB4XP4, PIERCE1, THAP7, TMEM223, NRDE2, NAPSB, RSBN1L, NDUFB8, FARSB, CHCHD1, DNAI2, SSBP1, VPS28, CCDC159, GSTZ1, PSMC3, NME3,
DYNLRB1, EIF5B, RPS27L, RNASEH2A, ODAD4, IFT43, DDX18, SDF2L1, SNRPC, APRT, NDUFAF3, H4C3, EIF4E2, SNTN, COX5B, COQ4, ATP5MC1, NDUFB4, IFI27, LRRC46, CFAP276, WDR70, UBXN11, SERF1B, CFAP53,
RSPH9, EMC3, ANAPC16, ANAPC11, BOLA3, PIGP, ENKD1, ZRSR2, CAPS, YIPF2, C21orf58, SELENOW, MRPL41, NOP10, MRPL40, PIN4, NDUFA12, RSRC2, ZDHHC12, COX6A1, CCDC170, SEC61G, DYDC2, CFAP144, DRC11,
YDJC, ANKRD66, TMEM256, CFAP298, CENPM, CFAP210, UXT, MRPS12, SPAG4, PDCD5, DDT, MTCO2P22, HOXB7, SCAND1, MRPS33, ERLEC1, RNASEK-C17orf49, DNAI1, RBX1, PFDN2, DYNLRB2, DARS1, COXFA4, TEKT1, FAU

Transcription factor: HMGN3 (high mobility group nucleosomal binding domain 3)
